# Levomethadyl Acetate Metabolism Pathway

Organism: Mus musculus
Source: PathWhiz, Enrichment Map gene sets
Note: members projected from human orthologs

Genes (1):
Cyp3a13

Identifier: PW000614
